# GO0060253 negative regulation of glial cell proliferation

Organism: Homo sapiens
Source: miEAA, miRWalk GO mature

microRNAs (23):
- hsa-let-7b-5p
- hsa-miR-10b-5p
- hsa-miR-128-3p
- hsa-miR-129-5p
- hsa-miR-144-3p
- hsa-miR-148b-3p
- hsa-miR-181a-5p
- hsa-miR-199b-5p
- hsa-miR-222-3p
- hsa-miR-23a-3p
- hsa-miR-23b-3p
- hsa-miR-24-3p
- hsa-miR-27b-3p
- hsa-miR-296-3p
- hsa-miR-30a-5p
- hsa-miR-326
- hsa-miR-339-5p
- hsa-miR-34a-5p
- hsa-miR-34b-3p
- hsa-miR-34c-5p
- hsa-miR-449a
- hsa-miR-524-5p
- hsa-miR-92a-3p
